absorption of UV light
Xenopus laevis, Gene Ontology annotations

The reception of a (UV light) photon by a cell, UV light being defined as having a wavelength within the range 13.6-400 nm.

Identifier: GO:0016039
Parent terms: is a light absorption
Aspect: biological process
Evidence codes: IDA direct assay

Genes annotated directly (1):
- opn1lw.L (opsin 1 (cone pigments), long-wave-sensitive L homeolog): acts upstream of or within, IDA PMID:11545071
